# DISEASE OF MENTAL HEALTH

Organism: Homo sapiens
Source: Enrichr library Jensen DISEASES Curated 2025
Set type: genes associated with a disease
Resource: http://diseases.jensenlab.org/

Genes (135):
ABCA13 ABCB1 ABCB7 ADH1B ADH1C ADH4 ADNP AFF2 AHDC1 AKT1 ALDH2 ANK2 APOE APP ARID1A ARID1B ARID2 ARX ASH1L ASXL3 AVPR1A BDNF C4A CACNA1H CHD2
CHD8 CHKB CHMP2B CHRM2 CLOCK CNTN4 CNTNAP2 COMT CPT1B CRY2 CSNK1E CTNND2 CYP2B6 DGCR2 DGCR8 DNMT3A DPF2 DRD2 DRD3 DRD4 DSCAM DYRK1A EIF4E FKBP5 FOXP2
GABRA2 GABRA4 GABRA5 GABRB1 GABRB3 GABRG1 GABRG3 GABRR1 GABRR3 GAD1 GAL GRIN2A GRIN2B GRN HIVEP2 HLA-DQA1 HLA-DQB1 HLA-DRB1 HTR1B HTR2A KATNAL2 KCNQ3 KCNQ5 KDM5A KDM5B
MAPT MECP2 MYT1L NLGN1 NLGN3 NOS1AP NPAS2 NRXN1 OLIG2 OPN4 OPRD1 OPRM1 P2RY11 PACS1 PDYN PER2 PGAP2 PHF8 PIGO PIGV PNOC POGZ PPP2R5D PQBP1 PRPS1
PTCHD1 PTEN RELN RPL10 RTN4R SCN2A SETBP1 SHANK2 SHANK3 SLC6A3 SLC6A4 SLC9A6 SLITRK1 SMARCA4 SMARCB1 SMARCC2 SMARCE1 SMS SNCA SNCB SOX11 SOX4 SYN1 SYN2 SYNGAP1
TAS2R16 TBR1 TMLHE TNF TNFRSF1B TOP3B UBE3A UBE3B YWHAE ZDHHC8
